Disease: amyotrophic lateral sclerosis type 8
Species: Homo sapiens
Database: Alliance of Genome Resources disease annotations
Description: An amyotrophic lateral sclerosis that has material basis in mutation in the VAPB gene on chromosome 20.
Identifier: DOID:0050752
Synonyms: ALS8; amyotrophic lateral sclerosis 8
Parent terms: is a amyotrophic lateral sclerosis
Evidence codes: IAGP association of genotype and phenotype; IEA electronic annotation

Associated genes (2):
- VAPA (VAMP associated protein A): implicated via orthology, IEA based on SCS2 (Sce), SCS22 (Sce), Vap33 (Dme)
- VAPB (VAMP associated protein B and C): implicated, IAGP | implicated via orthology, IEA based on SCS2 (Sce), SCS22 (Sce), Vap33 (Dme)
